Disease: Smith-Lemli-Opitz syndrome
Species: Xenopus laevis
Database: Alliance of Genome Resources disease annotations
Description: An autosomal recessive disorder of CHOLESTEROL metabolism. It is caused by a deficiency of 7-dehydrocholesterol reductase, the enzyme that converts 7-dehydrocholesterol to cholesterol, leading to an abnormally low plasma cholesterol. This syndrome is characterized by multiple CONGENITAL ABNORMALITIES, growth deficiency, and INTELLECTUAL DISABILITY.
Identifier: DOID:14692
Synonyms: 7-Dehydrocholesterol Reductase Deficiency; DHCR7-RELATED CONDITION; Hyperotosis Corticalis Generalisata Familiaris; Lethal Acrodysgenital Syndrome; Polydactyly, Sex Reversal, Renal Hypoplasia, And Unilobar Lung; RSH SLO Syndrome
Parent terms: is a steroid inherited metabolic disorder; is a syndrome; is a lipid metabolism disorder; is a Dyslipidemias; is a Multiple Abnormalities
Evidence codes: IEA electronic annotation

Associated genes (2):
- dhcr7.L (7-dehydrocholesterol reductase L homeolog): implicated via orthology, IEA based on DHCR7 (Hsa)
- dhcr7.S (7-dehydrocholesterol reductase S homeolog): implicated via orthology, IEA based on DHCR7 (Hsa)
